Organism: Homo sapiens
Source: ChEA3 tissue library, breast
Content: genes co-expressed with the factor in samples of this tissue

Co-expressed genes (300):
TINAGL1, ETV3L, AMTN, IRX1, SSBP3, MROH7-TTC4, FZD1, TAGLN, HS3ST2, OPRPN, PCDH8, KLK5, SIRPA, MICALL1, HOXA4, ARL4C, FOXL2, TRPV4, CYYR1, SH3PXD2A, KLK10, ZMYND15, TTC22, PCDHGB7, NTRK2,
DAB2IP, PDLIM4, NGFR, NDRG2, MCAM, KLK8, C6orf15, PCDHGC3, CCDC8, EFNB1, SH3RF2, AQP6, GRAMD4P6, FGFBP1, NCK2, RASSF10, DLL1, FHOD3, FNDC4, SSTR4, SOX9, HEPH, RP11-810H18.1, APCDD1, CTDP1,
SCN4B, MRAS, IL34, RCAN2, KRT14, C22orf23, KLHL21, IFNLR1, TP63, TCF7L1, CALD1, CLDN19, IFFO2, KRT74, HSPG2, DKK3, ETHE1, SPHK1, HOXA5, ADAMTS5, SLC38A5, OR8G1, PLA2R1, LTBP2, CALML3,
FBXO2, PAMR1, FBLIM1, CCN6, KRT6B, TRIM29, MAB21L1, SFN, GNA11, CTC-518B2.8, DENND2B, CA3, CARD10, OSR1, FAT2, ARHGEF40, HSD3BP1, IGKV2D-18, PALMD, KLK7, PKP1, RTKN, PNMA8B, FSCN1, IRX4,
TRABD2B, FZD7, PGAP4, KRT16, NFIX, OR10H1, CCDC3, TMEM17, BCR, MIA, AC104131.1, CAPZA3, DMKN, CD59, NOTCH1, PROM1, CACHD1, ARSA, SHF, KDR, GNAL, CYB5R3, SERINC2, NTM, VN1R17P,
MRC2, PALLD, KCTD1, ADAMTSL4, MOB3B, ITGB4, CARD18, PLCH2, KRT15, RBPMS, AC002523.1, LCE1F, MFAP5, EFNB2, IL17B, TSHZ3, SLC25A36P1, NXN, CACTIN, NPM2, SFRP1, MRGPRX3, MTND2P17, PLCD1, CICP7,
SOX10, HAS3, DUSP8P2, FGFR3P1, DPEP3, R3HDM4, ERC1, BBOX1, DMRTB1, PEAK3, IGFL3, IMP3P1, TMEM98, POM121L10P, OR7A18P, AC068831.12, RASSF6, TMBIM1, GSN, ZNF503, RPSAP34, RP11-345P4.11, RP5-998G20.1, CTD-2555K7.3, IZUMO1R,
AC114814.2, LY6L, RP4-562J12.1, TCF7L2, U51561.1, RP11-20P5.2, TNFRSF21, MATN4, NPAP1P6, KRT8P19, GAPDHP45, CRYAB, MYL9, ATP6V1B1, SHC1P1, IL4R, ACNATP, FMO2, AC138035.3, CAVIN1, AC093166.2, ACTL7B, PPP1R14C, OR51S1, OR2P1P,
GAS6, ATOH7, FZD8, C10orf62, RP1-169K13.3, CLRN2, CLSTN1, PURA, NR1H3, CHST3, CYB5R2, GRAMD2B, NYX, KRT27, CDC42EP5, OR4A4P, BMS1P8, TACSTD2, RP11-420L9.2, CTIF, MRPS21P2, FGF6, CNTN1, JAG2, SPMAP1,
GJB4, C1QTNF1, CDH3, RUFY3, PXDC1, RRP7A, KIT, PARD6G, TOLLIP, SLC4A9, MFGE8, BOC, HOXA6, GNAT1, AC062016.2, NEFM, UGT2A2, DGCR2, CCDC71L, ECM1P2, SLIT3, RPS6KA2, APP, PRSS21, KCTD12,
RP11-548K12.7, MARK2P17, LMOD1, THSD1, GPRC5B, ADAMTSL1, ZNF555, PHOX2B, GPR153, PLEKHM1, TMEM256-PLSCR3, SYNM, KANK4, GSTA1, RP11-351O2.2, HS3ST1, OR4B1, DMRT3, FURIN, TPRG1L, DRD3, RPSAP66, OXER1, RP1-159M24.1, CRCT1,
CH507-236L23.5, MMP28, RNF217, BRINP1, OR2L1P, UBBP3, FATE1, RPL34P29, RP11-963H1.1, CX3CL1, PHYHIP, CYGB, PTPRZ1, AC006130.4, LGALS7, RP11-548K12.6, VANGL2, IFNA10, DMC1, NUS1P3, GYG1P1, TAAR2, LHFPL1, RUNX1, ASIC2

Transcription factor: HOXA7 (homeobox A7)
